# carbon dioxide transport

Organism: Canis lupus familiaris
Source: Gene Ontology annotations
Aspect: biological process
Evidence codes: IBA biological aspect of ancestor; IEA electronic annotation; ISS sequence or structural similarity

The directed movement of carbon dioxide (CO2) into, out of or within a cell, or between cells, by means of some agent such as a transporter or pore.

Genes annotated directly (5):
- A0A8I3S379: involved in, IEA
- AQP1 (aquaporin 1): involved in, ISS; IEA
- AQP6 (aquaporin 6): involved in, IBA; IEA
- CA2 (carbonic anhydrase 2): involved in, IEA
- RHAG (Rh associated glycoprotein): involved in, IEA; ISS

Further genes annotated to more specific terms (2):
RHBG, RHCG

Identifier: GO:0015670
Parent terms: is a gas transport; is a one-carbon compound transport
Child terms with annotated genes: carbon dioxide transmembrane transport (4)
